Transcription factor: ZNF606 (zinc finger protein 606)
Species: Homo sapiens
Database: ChEA3 tissue library, innate immunity
Content: genes co-expressed with the factor in samples of this tissue

Co-expressed genes (300):
RCN2, TCAF1, FNBP1L, ABI2, ZIC1, NPAS3, KIF3A, CTNND2, KIAA0408, SOX11, MAPK10, HTATSF1, PPFIA2, RFX4, FAM171A1, NOVA1, TUBB2B, RP11-382A20.3, RUNX1T1, MAP9, CDH2, KIF21A, NMNAT2, FEZ1, MORN4,
SEMA6A, CHL1, MAP6, PFN2, GPM6B, NAPB, ADGRB3, CD24, HMGN1, ST8SIA1, B3GALNT1, GPM6A, NAP1L3, IRX2, KIAA1549, DCLK2, ANK2, MYH10, GRIA1, RBFOX2, USP22, GRIA3, NREP, TTC3, CBX1,
SCHIP1, GRIA4, POU3F3, CASK, NFIA, VANGL2, ELAVL2, EBF2, SLC35F1, GNG2, MAGI1, NUDT11, SNAP91, DCX, DCLK1, PAK3, ROBO2, CXADR, KIAA1549L, DPP10, CASTOR3P, RP3-403A15.5, SOX1, CRMP1, RCOR2,
KIF26B, TMEM178B, MAP2, NFIB, PAX3, NEO1, WNK3, POU3F2, SOX4, DLG2, DACH1, LRRN1, NTM, CASD1, SCD5, PTPRD, CTNNA2, DDAH1, PNMA2, SERTAD4, KIF5C, MYT1L, RAB3C, NADK2, ADGRL3,
HSDL1, ARK2C, ATRX, STOX2, RBFOX1, SOBP, DPYSL3, NRXN1, IL17RD, FIBIN, KLC1, TMEM35A, DZIP1, NOL4, ARHGAP21, POU3F4, REEP1, PDZRN3, FRRS1L, ZNF536, ST8SIA2, ZIC4, CACNA2D1, MYEF2, SMARCA1,
TMEFF1, FGF11, GOLGA2P10, NLGN4X, POU4F1, SPTBN1, EBF3, MN1, FAT3, MBOAT2, NAP1L1, ADGRL2, CSRNP3, JAM2, SOX9, WNT3, DBN1, CNTN4, PGAP4, SCN3B, NCAM2, RGMB, PSIP1, EN1, SRGAP3,
KIFAP3, KIF5A, NUDT3, CPE, ZIC2, SLC17A6, ROBO1, GPRASP1, TUB, SMARCC2, CACNG8, MEGF10, PTN, CRB2, CACHD1, MTURN, PGAP1, NCAN, ATAD1, NEUROD6, PPP1R3C, CADPS, TMTC4, NOVA2, ZNF711,
PNMA8A, CPLX2, CNTN1, ASXL3, MSL1, NDFIP1, PPP2R2B, SCAMP1, MAGEF1, RAB6B, SLAIN1, SIX2, ZNF532, NAP1L2, FZD3, SORBS1, TSPAN5, MCF2L, PIP4K2B, NSG2, GRIA2, NHLH2, PAM, PJA1, EFNB3,
NRG3, AUTS2, LRATD1, NDRG4, AGAP1, PIK3R3, IGDCC4, ELAVL4, SYT1, CBY1, CFDP1, TMEM132C, ADCY1, PKIA, GRIN2B, MAGI3, CCDC184, PCDHB2, NUDT10, PEG3, NLGN3, LRRC7, GPC2, TRIM2, SYT11,
CRISPLD1, RGS8, SGCB, SNCAIP, ADCYAP1, RUFY3, PCDHGB7, ARHGEF25, DPYSL5, MAP1B, DZIP3, DAB1, SCN3A, TRAM1L1, EGLN1, CCDC102B, WNT7A, GPR161, NR2F2, KCNQ2, DIRAS1, ATCAY, INA, PAK5, IFT38,
SCRN1, STMN2, PPP1R9A, PHF21B, LDB2, PCDH10, FLRT3, ACSS3, LSM14A, APLP1, ADCYAP1R1, ARL10, BEX1, SHC3, MEX3A, RCN1, BCHE, SV2A, PRR36, DYNC1LI2, SEPTIN7, AKAP6, SDK1, DENND2A, FAM171B,
GDPD2, TRIM9, SYT13, PCDHB10, ARFGEF3, NINL, FHOD3, C11orf87, KLHDC8A, LMTK3, TFAP2B, CLIP3, TCEAL2, TENM2, SALL2, HLTF, ANKRD50, NOS1AP, TUSC3, NBEA, FSTL5, TMEFF2, RFX3, PARD3B, OGA
